Life stage: 151 min post first-cleavage Ce
Species: Caenorhabditis elegans
Database: WormBase development annotations
Description: The time period encompassing the 151st minute post first cleavage at 20 Centigrade with respect to Sulston's lineage tree.
Identifier: WBls:0000262
Parent terms: is a occurrent; is a C. elegans life stage occurring during gastrulation; part of gastrulating embryo Ce

Genes expressed at this stage: WBPaper00040986 (86):
- egl-27 (Egg-laying defective protein 27;GATA-type domain-containing protein)
- nhr-69 (Nuclear hormone receptor family member nhr-69)
- sdz-38 (C2H2-type domain-containing protein)
- hlh-1 (Myoblast determination protein 1 homolog)
- alr-1 (Homeobox ARX homolog alr-1)
- elt-7 (Transcription factor elt-7)
- hsp-3 (Heat shock 70 kDa protein C)
- ZK185.1 (C2H2-type domain-containing protein;Coiled-coil domain-containing protein 52)
- lsy-27 (Zinc finger protein lsy-27)
- nhr-2 (Nuclear hormone receptor family member nhr-2)
- hlh-26 (Helix-loop-helix protein 26)
- sea-1 (T-box transcription factor 18)
- lin-39 (Homeobox protein lin-39)
- lin-13 (Zinc finger protein lin-13)
- hmg-11 (HMG)
- his-72 (Histone H3.3 type 2)
- cnd-1 (Neurogenic differentiation factor 1)
- isw-1 (Chromatin-remodeling complex ATPase chain isw-1)
- ceh-36 (Homeobox protein ceh-36)
- C50F7.5 (Basic proline-rich protein)
- unc-130 (Forkhead box protein unc-130)
- F38C2.7 (C3H1-type domain-containing protein)
- tps-2 (Alpha,alpha-trehalose-phosphate synthase;Trehalose-6-phosphate phosphatase C-terminal domain-containing protein)
- sdc-2 (Sex determination and dosage compensation protein sdc-2)
- skr-8 (Skp1-related protein)
- lin-1 (ETS domain-containing protein)
- pbrm-1 (Bromo domain-containing protein;HMG box domain-containing protein)
- eor-1 (C2H2-type domain-containing protein;Zinc finger protein)
- T22C8.3 (C2H2-type domain-containing protein)
- dve-1 (Homeobox protein dve-1)
- pgp-2 (ABC-type xenobiotic transporter)
- aptf-4 (Transcription factor aptf-4)
- end-3 (GATA-type domain-containing protein)
- mir-57 (ncRNA)
- elt-6 (Transcription factor elt-6)
- die-1 (C2H2-type domain-containing protein)
- pha-4 (Defective pharyngeal development protein 4)
- hmg-1.2 (High mobility group protein 1.2)
- tlp-1 (Zinc finger protein tlp-1)
- F16B12.6 (DUF7747 domain-containing protein)
- lir-2 (C2H2-type domain-containing protein)
- cdc-5L (Cell division cycle 5-like protein)
- C25D7.10 (TPT domain-containing protein)
- tbx-37 (T-box protein 37)
- sdz-28 (BTB domain-containing protein)
- ref-2 (Zinc finger transcription factor ref-2)
- ref-1 (Regulator of fusion ref-1)
- egl-5 (Homeobox protein egl-5)
- dsl-1 (Delta-like protein dsl-1)
- gadr-1 (pseudo)
- B0310.2 (C2H2-type domain-containing protein;Putative zinc finger protein B0310.2)
- nob-1 (Homeobox protein nob-1)
- ceh-32 (Homeobox protein ceh-32)
- ceh-27 (Homeobox domain-containing protein)
- swsn-7 (ARID domain-containing protein;SWI/SNF chromatin remodeling complex subunit swsn-7)
- myrf-2 (Myelin regulatory factor homolog 2, N-terminal)
- pal-1 (Homeobox protein pal-1)
- fkh-4 (Forkhead box protein fkh-4)
- pes-1 (Forkhead box protein pes-1)
- eef-1A.1 (Elongation factor 1-alpha)
- tbx-11 (Putative T-box protein 11)
- lin-26 (Transcription factor lin-26)
- sma-9 (Transcription factor sma-9)
- F21D5.9 (C2H2-type domain-containing protein)
- ceh-21 (Homeobox protein ceh-21)
- dpl-1 (Transcription factor dpl-1)
- cep-1 (Transcription factor cep-1)
- glp-1 (glp-1/Notch intracellular domain)
- nfyb-1 (Nuclear transcription factor Y subunit nfyb-1)
- hnd-1 (Hand transcription factor 1)
- elt-1 (GATA-type domain-containing protein;Transcription factor elt-1)
- lin-11 (Protein lin-11)
- ceh-43 (Homeobox domain-containing protein;Homeobox protein ceh-43)
- R144.3 (C2H2-type domain-containing protein)
- ceh-6 (Homeobox protein ceh-6)
- sup-37 (C2H2-type domain-containing protein)
- cwn-1 (Protein Wnt-1)
- mep-1 (MOG interacting and ectopic P-granules protein 1)
- moe-3 (CCCH-type zinc finger protein moe-3)
- tbx-38 (T-box protein 38)
- tbx-8 (T-box transcription factor tbx-8)
- hlh-3 (Helix-loop-helix protein 3)
- nhr-25 (Nuclear hormone receptor family member nhr-25)
- nhr-57 (Nuclear hormone receptor family member nhr-57)
- mml-1 (BHLH domain-containing protein;Protein WBSCR14 homolog)
- attf-2 (AT hook Transcription Factor family)
